Organism: Mus musculus
Source: Gene Ontology annotations
Aspect: biological process
Evidence codes: IMP mutant phenotype; ISO sequence orthology

Genes annotated directly (5):
- Adam11 (a disintegrin and metallopeptidase domain 11): involved in, IMP PMID:16729981
- Ntrk1 (neurotrophic tyrosine kinase, receptor, type 1): acts upstream of or within, IMP PMID:24760869
- P2rx3 (purinergic receptor P2X, ligand-gated ion channel, 3): involved in, ISO
- Scn11a (sodium channel, voltage-gated, type XI, alpha): involved in, IMP PMID:19931571
- Scn9a (sodium channel, voltage-gated, type IX, alpha): involved in, ISO

GO term: behavioral response to formalin induced pain
Any process that results in a change in the behaviour of an organism as a result of a formalin pain stimulus.
Identifier: GO:0061368
Parent terms: is a behavioral response to chemical pain
